Set: vagina
Species: Homo sapiens
Database: Harmonizome dataset TISSUES Text-mining Tissue Protein Expression Evidence Scores
Description: A canal in a female mammal that leads from the uterus to the external orifice of the genital canal. (BRENDA Tissue and Enzyme Source Ontology, BTO_0000243)
Set type: tissue
Association: protein-tissue associations from automated text-mining of biomedical literature
Measurement: association by text-mining

Genes (795):
CD79A, GNRH1, ESR1, ATAD2, SERPINH1, PGR, CD4, MKKS, FN1, SHBG, CCR5, SEPTIN3, PRL, SLPI, AFP, AR, PLOD2, EZR, ACP3, OR10T2, GYPC, LTF, ACKR1, IGFBP1, AMH,
IL1B, POMC, ALB, HOXA13, CRP, GET4, CXCL8, OR4F29, PGF, CSH1, FBLN5, ACR, USP49, CSH2, KLK3, INS, POGLUT1, IL6, LOXL1, PDE5A, KRT7, ESR2, ALPP, OR10K1, ALPG,
ALPL, OR10K2, KRT20, IGF1, ALLC, PER1, PAEP, SPTB, SERPINC1, TSPO, TP53, FGA, KCNJ13, ERVW-1, SRY, KISS1R, UST, TSPAN6, FOS, F2, LEP, CD34, RUBCNL, NECTIN1, ZFPL1,
AMHR2, TCHH, SULT2A1, IL1RN, ARHGEF1, SUMF2, CDKN2A, F3, CAT, F7, CENPV, TNF, F8, CSN1S1, HSD3B1, LAX1, PEPD, GP5, SCGB1A1, PFN3, VPS11, IL1A, HOXA11, LHX1, PRRC2A,
TSPY4, NDUFS7, PPAN, PAPPA, RNF183, FASTKD1, NDUFS4, APOLD1, TLR4, LAP3, MAP3K20, MGP, DEFA5, LYZ, TRIM37, IFI30, OXTR, MUC4, GLS2, SYP, MMP9, CCL20, TRIP12, MRPL48, BBS7,
DACT1, PARK7, ENO2, SLC38A11, SGO1, NPY, OR10R2, SERPINA6, CD209, EXTL3, SLC10A2, GML, ALG5, TLR2, CILK1, FLCN, LDHC, SEM1, TF, NDUFS2, SLC25A19, NHSL3, ELP1, AHR, PLG,
CAMP, TLR1, CD68, IRF6, CALCA, LPP, WDFY2, C3, FLNA, DEFB1, SKAP2, TGFB1, PIDD1, HP, TLR9, DEFB4A, ANGPTL6, SMUG1, MMP2, PROS1, CHGA, SH3BP5, CCL3, HPR, MMP11,
SLC26A6, TFE3, KLHL4, IVL, ABO, MMP8, CXCL10, LIF, TIMP1, PTGS2, CHRFAM7A, FSHR, TAC1, PCNA, F5, LIG3, GUSB, USP1, BBS4, LHCGR, CISH, THEM4, SLC25A18, NXPH3, PSG9,
OVCH2, CRH, ACTG1, SP6, CADM1, TLR3, STATH, CREB3L1, HSPD1, TRAM1, PRM2, CALD1, VIP, WASF3, ZNF146, SERPINA4, ACRV1, SCNN1D, LARS1, CSF2, EPB41L3, HSPE1, LGALS1, GOSR1, IL2,
SERPINB1, SOD2, GOT2, SLC38A7, CFB, TYR, GNB1, TGFB3, MPIG6B, KCNAB2, TNFRSF14, MANEAL, IGFBP3, MMP7, DYNLRB1, GLB1, RHD, HSD17B3, SFTPD, INHA, NDUFS3, PRF1, SPRR1B, ACTA1, S100A8,
BID, GGCT, WNT7A, AGT, MEGF6, IL10, CD99, BGLAP, CRHR1, ELK3, DMRT2, MUC1, REN, TLR7, TIMP2, LPO, EWSR1, OR3A1, IL4, KISS1, LIPE, NELFCD, TSPY3, TSPY10, HSD17B1P1,
RPGRIP1L, SEPTIN1, LORICRIN, PRDX2, ELN, MYD88, CSTA, MMP1, ACSBG1, GOT1, CDX2, LGMN, CCL7, GALT, CFTR, LOX, NCAM1, PNP, HPGD, ZFP90, MYOZ1, SCPEP1, KRT5, KMT2A, AXL,
PER3, FTL, IFNA2, LY96, PHGDH, DSE, FTH1, DNTT, PIK3C2A, CIC, CA3, EPS8L2, PIGR, TH, APOA1, AHSG, SH3RF1, MTM1, MMP26, GPC3, WT1, RASSF7, VWF, SPRR3, ASB1,
PPT1, ZDHHC3, PRSS21, SYNE2, DNAH8, HLA-DQB1, NUTM2A, NOVA2, BHLHE41, SERPINA9, NPS, MIB2, ADCYAP1, HBA2, ZC3H12D, AMT, TTN, KAT8, GH1, HOXA9, HSPG2, ACHE, TSPY1, ITGA2, PER2,
PRIMA1, KRT4, HRAS, LNPEP, PMPCA, B4GALT5, TIPARP, BBS12, LCK, NOTCH1, HBA1, TGFB2, KLK5, MLANA, SPRR2D, APEH, ACTB, BRI3BP, PSG8, FGF7, SEPTIN14, FUZ, KRT8, PPP1R16A, DEFB104A,
H1-9P, FAM215A, MADCAM1, OR5K1, SLC7A8, ALG8, NHS, GAL, B4GALNT2, SPAM1, MB, TAB1, CXCL9, BBS10, CALB2, NOG, DMBT1, ICAM1, RHCE, SEPTIN6, EGFR, ERBB2, HLA-G, OR5K2, FHL1,
NRM, MTMR12, HMGA2, COL3A1, EVA1A, G6PD, CRHBP, MPO, NME2, TLR5, HOXA10, FRRS1L, HTN3, WAPL, MOCS2, ANG, TGM4, IGLV2-14, CCL5, MITF, MYOG, TRH, XPO6, WRAP73, APOE,
OR6B2, CCNT1, MKI67, DCPS, UGT1A1, NME1-NME2, EFEMP2, CST6, MN1, DDX52, NOS3, MAGEE1, SF3A2, ALG6, AMELY, SAP18, FUT2, TNFRSF25, HLA-DMA, PPFIBP2, TARS1, HBB, CD2BP2, RB1, SERPINF2,
TINAGL1, SPAG8, S100A9, SERPINB11, CA2, TGM1, CCL4, AMELX, FASLG, PGC, HES4, YY2, SFN, GMIP, KIT, SLC7A1, SPARC, GC, SAMD8, STAR, SIAE, GAPDH, CDH1, BRCA1, APOB,
HNF1B, ANKRD54, BBS5, IL15, JUN, ALAS2, ODC1, PLA2G1B, SPAG11A, CD86, MMUT, FGD1, SERPINA7, ATP4A, LXN, KRT1, ENO1, EDN1, MGAM, SEMG1, MUC5B, WASF2, ACAP3, BICD2, CNN1,
WIPF2, RIMS3, ANKRD11, TRIM47, CD69, IFNA1, SST, C5AR1, MMP10, AARS1, NT5E, PI3, KLK8, BBS1, ORM1, ART5, GGT1, MOSPD3, NCR3, NCDN, SNRPD1, CLCN6, JAZF1, SPAG11B, SHD,
TXN, HPD, PRMT2, TAGLN, ANXA6, TECR, NRAS, UGT1A7, PLOD1, MIB1, MMP3, CA8, DEFB103A, IGFBP2, UGT1A10, HAND2, UGT1A5, UGT1A8, AQP2, MC4R, ESRRG, BCAS2, UGT1A4, SLC1A4, CLIC2,
HSPA4, SEPTIN7, TTC8, PTGER4, SYDE1, ATAD3A, CXCL1, ATP12A, PSG2, CORT, MTHFR, CSHL1, PHKG2, TG, UGT1A9, SLC7A2, NPNT, MICOS13, SYTL4, ABCD2, PLPP3, TYRP1, LPAR4, MLPH, DNA2,
SLC7A6, MUC13, MC1R, GDI2, SLC7A4, AQP8, SLC43A2, EPX, S100A7, YJU2B, BRS3, NMBR, BPIFA1, OLFM4, NPC2, RAB8A, NR2C2, GADD45B, RAB27A, MYO5A, SLC38A2, ALDOA, NCEH1, BANP, OTP,
POLI, SLC1A1, AQP5, PGD, RAP2A, ANXA4, SRSF1, AGR2, SOX10, HSF1, SLC15A3, PDE6A, UCN, PGLYRP1, FUT5, EDNRB, GAPDHS, PDE6C, AK5, SLC4A4, IKBKE, ADAM10, EDN3, RXRB, SLC7A5,
HOXA4, PDE11A, LPAR2, NBPF10, SP1, NRN1, RELA, ZP3, NME3, NME4, CRNN, TJP3, PDE6B, IDH3G, KLK1, IDH3A, VIPR2, VEZF1, IDH3B, PTGDS, HMMR, LIFR, SET, MBL2, PDE10A,
AMY1B, AMY1C, AMY1A, HDGF, ACAA1, ACTG2, RPTOR, AQP3, PRDX1, GPI, SLC18A3, UPK3A, CDIPT, CRABP1, NPPC, ADCY10, PDE4A, SAA1, CCN2, EIF4A3, MUC7, SIRT6, EN2, CD63, C8G,
EIF4EBP1, HMOX2, NPR3, BDKRB2, HDAC9, INSL6, CTH, BMP4, EPHA6, VIPR1, ANXA3, IFI44, GUCY2C, NPR1, CD207, PPARD, CLU, MYH11, F2RL1, TLR6, DEFB104B, AQP6, KLK13, MAGT1, GZMK,
TFF1, SERPINB3, SLC1A5, MCM8, GRPR, MYDGF, SRD5A1, TPI1, STC1, CTSL, PLIN2, ARSA, PTAFR, HEXD, LBP, MANBA, PLXNB1, DDX4, RYR1, CTSA, PLIN1, SFTPA1, PZP, CBS, FUT1,
GAN, IRF3, DDR1, CD1A, ALCAM, PTN, PAOX, RNASE3, KNG1, CGB7, CLCA4, SLC26A3, ADH4, CRLF2, CGB5, HSPA1B, TIMP4, CYP11B1, CGB3, MRC1, CGB8, KLK11, SLURP1, CLCA2, AREG,
LCAT, SEMA4D, FABP5, SPAG9, RNH1, MUC16, TIMP3, ICAM3, S100A6, PLS1, RBP2, SRD5A2, PTGES, LRP2, MCM2, ANOS1, AP1M2, CLEC4M, RICTOR, CCL2, RPS6, CA12, CLEC3A, HSPA8, KRT13,
FDPS, TXNL4B, UMOD, AQP1, BCKDHA, DNASE1, RFXANK, SERPINB2, DCD, CLEC2B, CLEC10A, SRI, ASL, TPM1, IDH2, TRPV1, CLCA1, MEA1, PAPSS1, CTRL
